Organism: Rattus norvegicus
Source: Rat Genome Database disease ontology annotations
Evidence codes: ISO sequence orthology

Genes annotated directly (2):
- Ctbp1 (C-terminal binding protein 1): ISO from ClinVar PMID:25741868
- Fgfrl1 (fibroblast growth factor receptor-like 1): ISO from ClinVar PMID:25741868

Disease: Wittwer Syndrome
Identifier: DOID:9001308
Synonyms: X-linked mental retardation syndrome, Wittwer type; X-Linked Mental Retardation Type Wittwer
Parent terms: is a epilepsy; is a syndrome; is a Deaf-Blind Disorders; is a X-Linked Intellectual Developmental Disorders; is a Growth Disorders
